Organism: Drosophila melanogaster
Source: FlyEnrichr library GO Biological Process 2018
Set type: genes annotated to a Gene Ontology biological process

Genes (9):
- CG11149 (uncharacterized protein)
- CG15483 (uncharacterized protein)
- CG15651 (uncharacterized protein)
- CG3253 (uncharacterized protein)
- CG6659 (uncharacterized protein)
- CG9171 (uncharacterized protein)
- Dpm1 (Dolichyl-phosphate mannosyltransferase subunit 1)
- rt (rotated abdomen)
- tw (twisted)

Gene set: protein mannosylation (GO:0035268)
